# larval multidendritic class III neuron

Organism: Drosophila melanogaster
Source: FlyBase phenotype annotations (phenotypic class, or the anatomical structure affected)

Larval dendritic arborizing neuron with long primary and secondary dendrites that have spiked protrusions along most of their length and at the ends of major branches (Grueber et al., 2002).

Genes whose perturbation gives this phenotype (20):
- alphaTub84B (alpha-Tubulin at 84B): αTub84B<K40A> (larval stage, conditional) PMID:30355484
- Arpc1 (Actin-related protein 2/3 complex, subunit 1): Arpc1<Q25sd> (somatic clone) PMID:35476974
- Atat (alpha-tubulin acetylase): Atat<KO> (larval stage) PMID:30355484; Atat<KO> (larval stage, conditional) PMID:30355484
- Crag (Calmodulin-binding protein related to a Rab3 GDP/GTP exchange protein): Crag<GG43> PMID:41325493
- dar1 (dendritic arbor reduction 1): dar1<3010> (somatic clone) PMID:26490864; dar1<3232> (somatic clone) PMID:26490864
- ena (enabled): ena<210> (somatic clone) PMID:35476974
- fs(1)h (female sterile (1) homeotic): fs(1)h<1112> (somatic clone, third instar larval stage) PMID:25184680; fs(1)h<1112> (first instar larval stage, somatic clone) PMID:25184680
- GM130 (Golgi matrix protein 130 kD): GM130<Δ23> (larval stage) PMID:24835455
- grp (grapes): grp<A196> (somatic clone, conditional) PMID:34158506
- Hus1-like (Hus1-like): Hus1-like<MI11259> (conditional) PMID:34158506
- mei-41 (meiotic 41): mei-41<29D> (conditional) PMID:34158506
- mus101 (mutagen-sensitive 101): mus101<A> (conditional) PMID:34158506
- mys (myospheroid): mys<1> (somatic clone) PMID:41325493; mys<ts1> PMID:41325493
- Nmnat (Nicotinamide mononucleotide adenylyltransferase): Nmnat<Δ4790-2> (somatic clone) PMID:21596138
- Piezo (piezo): Piezo<KO> PMID:41325493
- Rab10 (Rab10): Rab10<CRISPR> PMID:41325493
- Rtca (RNA 3'-terminal phosphate cyclase): Rtca<Δ> PMID:41325493
- sn (singed): sn<3> PMID:35476974
- tsr (twinstar): tsr<N121> (somatic clone) PMID:35476974
- zip (zipper): zip<1> PMID:41325493

Further genes annotated to more specific terms (12):
TBPH, Ube3a, shrb, Cul1, p120ctn, path, unc-104, insc, prel, ct, mir-9a, ab

Identifier: FBbt:00007274
Synonyms: class III da; class III dendritic arborising neuron; class III dendritic arborizing neuron; larval C3da; MD III neuron; multidendritic sensory neuron class III
Parent terms: is a dendritic arborizing neuron; is a larval multidendritic neuron
Child terms with annotated genes: larval dorsal multidendritic neuron ddaA (5); larval thoracic lateral multidendritic neuron ldaB (2); larval ventral multidendritic neuron vdaD (1); abdominal ventral multidendritic neuron v'dap (1); larval dorsal multidendritic neuron ddaF (8)
